histone H4 reader activity
Bos taurus, Gene Ontology annotations

A histone reader that specifically binds either to an unmodified histone H4 or a form modified by a post-translational modification on a specific residue. The most common PTMs on histones are methylation, acetylation and phosphorylation.

Identifier: GO:0140008
Parent terms: is a histone reader activity
Child terms with annotated genes: histone H4K20me2 reader activity (4); histone H4K5ac reader activity (1); histone H4K16ac reader activity (1); histone H4K20me1 reader activity (2); histone H4K20me3 reader activity (1)
Aspect: molecular function
Evidence codes: IBA biological aspect of ancestor; IEA electronic annotation

Genes annotated directly (2):
- BRDT (bromodomain testis associated): enables, IEA
- TDRD3 (tudor domain containing 3): enables, IEA; IBA

Further genes annotated to more specific terms (8):
L3MBTL2, MSL3, MBTD1, PWP1, NCAPG2, BRD2, KDM4A, TP53BP1
